Organism: Mus musculus
Source: Rat Genome Database disease ontology annotations
Further genes annotated only to more specific terms: 1851
Evidence codes: IAGP association of genotype and phenotype

Genes annotated directly (1):
- Agtrap (angiotensin II, type I receptor-associated protein): IAGP from MouseDO

Disease: acquired metabolic disease
A disease of metabolism that has material basis in enzyme deficiency or accumulation of enzymes or toxins which interfere with normal function due to an endocrine organ disease, organ malfunction, inadequate intake, dietary deficiency, or malabsorption.
Identifier: DOID:0060158
Parent terms: is a disease of metabolism
Child terms with annotated genes: mineral metabolism disease (333); metabolic acidosis (116); hyperprolactinemia (16); hyperuricemia (37); nutrition disease (997); Reperfusion Injury (846); carotenemia (1)
